Gene set: ubiquitin-dependent protein catabolic process (GO:0006511)
Species: Drosophila melanogaster
Database: FlyEnrichr library GO Biological Process 2018
Set type: genes annotated to a Gene Ontology biological process

Genes (140):
- ALiX (ALG-2 interacting protein X)
- ari-1 (ariadne 1)
- ari-2 (ariadne 2)
- Ate1 (Arginyltransferase 1)
- brat (brain tumor)
- Bruce (BIR repeat containing ubiquitin-conjugating enzyme)
- CG10254 (uncharacterized protein)
- CG10435 (uncharacterized protein)
- CG10694 (uncharacterized protein)
- CG10862 (uncharacterized protein)
- CG11275 (uncharacterized protein)
- CG12362 (uncharacterized protein)
- CG14739 (uncharacterized protein)
- CG18467 (uncharacterized protein)
- CG18605 (uncharacterized protein)
- CG2681 (uncharacterized protein)
- CG32847 (uncharacterized protein)
- CG33144 (uncharacterized protein)
- CG3356 (uncharacterized protein)
- CG40045 (uncharacterized protein)
- CG4238 (uncharacterized protein)
- CG42383 (uncharacterized protein)
- CG5087 (uncharacterized protein)
- CG7220 (uncharacterized protein)
- CG7656 (uncharacterized protein)
- CG8188 (uncharacterized protein)
- CG9945 (uncharacterized protein)
- CSN3 (COP9 signalosome subunit 3)
- ctrip (circadian trip)
- Cul4 (Cullin 4)
- Diap1 (Death-associated inhibitor of apoptosis 1)
- Diap2 (Death-associated inhibitor of apoptosis 2)
- ebi (ebi)
- eff (effete)
- faf (fat facets)
- Fbw5 (F-box and WD repeat domain containing 5)
- Fbxl4 (F box and leucine-rich-repeat gene 4)
- Fsn (F-box synaptic protein)
- gus (gustavus)
- Hecw (Hecw ubiquitin protein ligase)
- HERC2 (HECT and RLD domain containing protein 2)
- Herc4 (HECT and RLD domain containing E3 ubiquitin ligase 4)
- Kaz (Katazuke)
- lmgA (lemming A)
- Ltn1 (Listerin E3 ubiquitin protein ligase 1)
- morgue (modifier of rpr and grim, ubiquitously expressed)
- p47 (p47)
- park (parkin)
- PI31 (Proteasome inhibitor 31 kDa)
- pic (piccolo)
- Plap (Phospholipase A2 activator protein)
- Pomp (pomp)
- POSH (Plenty of SH3s)
- Prosalpha1 (Proteasome alpha1 subunit)
- Prosalpha1R (Proteasome alpha1 subunit-related)
- Prosalpha2 (Proteasome alpha2 subunit)
- Prosalpha3 (Proteasome alpha3 subunit)
- Prosalpha4 (Proteasome alpha4 subunit)
- Prosalpha4T1 (Proteasome alpha4 subunit, Testis-specific 1)
- Prosalpha4T2 (Proteasome alpha4 subunit, Testis-specific 2)
- Prosalpha5 (Proteasome alpha5 subunit)
- Prosalpha6 (Proteasome alpha6 subunit)
- Prosalpha6T (Proteasome alpha6 subunit, Testis-specific)
- Prosalpha7 (Proteasome alpha7 subunit)
- Prosbeta2R1 (Proteasome beta2 subunit-related 1)
- Prosbeta2R2 (Proteasome beta2 subunit-related 2)
- Prosbeta3 (Proteasome beta3 subunit)
- Prosbeta4 (Proteasome beta4 subunit)
- Prosbeta4R1 (Proteasome beta4 subunit-related 1)
- Prosbeta4R2 (Proteasome beta4 subunit-related 2)
- Prosbeta5 (Proteasome beta5 subunit)
- Prosbeta6 (Proteasome beta6 subunit)
- Rad23 (Rad23)
- rdx (roadkill)
- Rnf11 (Ring finger protein 11)
- Rnf146 (Ring finger protein 146)
- Roc1a (Regulator of cullins 1a)
- Roc1b (Regulator of cullins 1b)
- Roc2 (Regulator of cullins 2)
- RpL40 (Ribosomal protein L40)
- Rpn1 (Regulatory particle non-ATPase 1)
- Rpn10 (Regulatory particle non-ATPase 10)
- Rpn11 (Regulatory particle non-ATPase 11)
- Rpn12 (Regulatory particle non-ATPase 12)
- Rpn13 (Regulatory particle non-ATPase 13)
- Rpn2 (Regulatory particle non-ATPase 2)
- Rpn3 (Regulatory particle non-ATPase 3)
- Rpn5 (Regulatory particle non-ATPase 5)
- Rpn6 (Regulatory particle non-ATPase 6)
- Rpn7 (Regulatory particle non-ATPase 7)
- Rpn8 (Regulatory particle non-ATPase 8)
- Rpn9 (Regulatory particle non-ATPase 9)
- Rpt1 (Regulatory particle triple-A ATPase 1)
- Rpt2 (Regulatory particle triple-A ATPase 2)
- Rpt3 (Regulatory particle triple-A ATPase 3)
- Rpt3R (Regulatory particle triple-A ATPase 3-related)
- Rpt4 (Regulatory particle triple-A ATPase 4)
- Rpt4R (Regulatory particle triple-A ATPase 4-related)
- Rpt5 (Regulatory particle triple-A ATPase 5)
- Rpt6 (Regulatory particle triple-A ATPase 6)
- Sem1 (Suppressor of exocyst mutations 1)
- shrb (shrub)
- sina (seven in absentia)
- sinah (sina homologue)
- SkpA (SKP1-related A)
- SkpB (SKP1-related B)
- SkpC (SKP1-related C)
- SkpD (SKP1-related D)
- SkpE (SKP1-related E)
- SkpF (SKP1-related F)
- Smurf (SMAD specific E3 ubiquitin protein ligase)
- snama (something that sticks like glue)
- sordd1 (suppression of retinal degeneration disease 1 upon overexpression 1)
- sordd2 (suppression of retinal degeneration disease 1 upon overexpression 2)
- Sou (Souji)
- SP555 (SP555)
- Su(dx) (Suppressor of deltex)
- TER94 (Transitional endoplasmic reticulum 94)
- tn (thin)
- Topors (Topoisomerase I-interacting protein)
- trbd (trabid)
- Trim9 (Tripartite motif containing 9)
- Uba1 (Ubiquitin activating enzyme 1)
- Ubc10 (Ubiquitin conjugating enzyme 10)
- Ubc4 (Ubiquitin conjugating enzyme 4)
- Ubc6 (Ubiquitin conjugating enzyme 6)
- Ubc84D (Ubiquitin conjugating enzyme 84D)
- Ubc87F (Ubiquitin conjugating enzyme 87F)
- Ubi-p5E (Ubiquitin-5E)
- Uch-L5 (Ubiquitin carboxy-terminal hydrolase L5)
- Uch-L5R (Uch-L5-related)
- Ufd1 (Ubiquitin fusion-degradation 1-like)
- Ufd4 (Ubiquitin fusion-degradation 4-like)
- Usp5 (Ubiquitin specific protease 5)
- Vps2 (Vacuolar protein sorting 2)
- Vps20 (Vacuolar protein sorting 20)
- Vps25 (Vacuolar protein sorting 25)
- Vps28 (Vacuolar protein sorting 28)
- Vps4 (Vacuolar protein sorting 4)
- Vsp37A (Vacuolar protein sorting 37A)
